Organism: Mus musculus
Source: RegNetwork

Targets (1):
Bahd1

Regulator: Mbd1 (methyl-CpG binding domain protein 1)
